# intraciliary transport particle B binding (GO:0120170)

Organism: Mus musculus
Source: miEAA, GO Annotations indirect mature

microRNAs (32):
mmu-miR-10a-5p, mmu-miR-10b-5p, mmu-miR-1195, mmu-miR-1199-5p, mmu-miR-136-5p, mmu-miR-139-5p, mmu-miR-149-5p, mmu-miR-1946a, mmu-miR-1946b, mmu-miR-1955-5p, mmu-miR-24-3p, mmu-miR-26a-5p, mmu-miR-290a-5p, mmu-miR-292a-5p, mmu-miR-298-5p, mmu-miR-3082-5p, mmu-miR-3089-5p, mmu-miR-3090-3p, mmu-miR-339-5p, mmu-miR-363-5p, mmu-miR-467f, mmu-miR-504-5p, mmu-miR-546, mmu-miR-665-3p, mmu-miR-669m-3p,
mmu-miR-690, mmu-miR-706, mmu-miR-709, mmu-miR-759, mmu-miR-7b-5p, mmu-miR-804, mmu-miR-876-5p
